eukaryotic translation initiation factor 2B complex
Dictyostelium discoideum, Gene Ontology annotations

A multisubunit guanine nucleotide exchange factor which catalyzes the exchange of GDP bound to initiation factor eIF2 for GTP, generating active eIF2-GTP. In humans, it is composed of five subunits, alpha, beta, delta, gamma and epsilon.

Identifier: GO:0005851
Synonyms: eIF-2B; eif2B
Parent terms: is a guanyl-nucleotide exchange factor complex; part of cytoplasm
Aspect: cellular component
Evidence codes: IBA biological aspect of ancestor; IEA electronic annotation; ISS sequence or structural similarity

Genes annotated directly (5):
- eIF2b1 (translation initiation factor eIF-2B alpha subunit): part of, ISS; IBA; ISS PMID:27023709
- eIF2b2 (translation initiation factor eIF-2B beta subunit): part of, ISS; IBA; IEA; ISS PMID:27023709
- eIF2b3 (bacterial transferase hexapeptide repeat-containing protein): part of, IBA; ISS PMID:27023709
- eIF2b4 (eIF2B GDP-GTP exchange factor): part of, ISS; IBA; ISS PMID:27023709
- eIF2b5 (bacterial transferase hexapeptide repeat-containing protein): part of, ISS; IBA; ISS PMID:27023709
